# Natural killer cell, Undefined, Hepatocellular Carcinoma

Organism: Homo sapiens
Source: CellMarker 2.0
Tissue: Undefined
Condition: Hepatocellular Carcinoma

Marker genes (1):
- hCD56: experiment (PMID 33738839)

Cell Ontology: CL:0000623
Papers: Analysis and Validation of Human Targets and Treatments Using a Hepatocellular Carcinoma-Immune Humanized Mouse Model. Hepatology (Baltimore, Md.) 2021 (PMID 33738839)
